Gene list: ZMYM6
Species: Homo sapiens
Database: Enrichr library BioPlex 2017
Set type: proteins that physically interact with the named protein or belong to its complex
Resource: http://bioplex.hms.harvard.edu/

Genes (29):
CDA, FHL3, LMO2, RFPL4B, TRAF1, TPGS2, LSP1, SINHCAF, QPRT, TIMP2, GRB2, ZNF707, LZTS2, HDAC7, ZNF18, HAVCR2, UCHL3, TUFM, PLEKHO2, OPTN, DEF8, ZNF232, CTDSP2, FHL5, ACOT12,
CRTAC1, ZNF263, CCDC89, EMILIN1
